Gene set: TG(18:2(9Z,12Z)/20:0/18:3(6Z,9Z,12Z))
Species: Homo sapiens
Database: Harmonizome dataset HMDB Metabolites of Enzymes
Link: http://www.hmdb.ca/metabolites/HMDB52457
Set type: metabolite
Association: protein-metabolite associations by manual literature curation
Measurement: association by literature curation

Genes (34):
DGAT2, SLC27A1, LPL, APOA4, PNLIPRP2, MTTP, MGLL, PNLIP, CES1, APOB, LIPC, CEL, CPT1B, PLB1, APOA5, MOGAT2, CPT1A, LIPA, CD36, DGAT1, APOA1, PNPLA4, CETP, APOC3, P4HB,
APOE, PNLIPRP1, MOGAT3, MOGAT1, LIPF, LIPE, LIPG, PNPLA3, CPT2
